Disease: asphyxiating thoracic dystrophy 3
Species: Danio rerio
Database: Alliance of Genome Resources disease annotations
Description: An asphyxiating thoracic dystrophy that has material basis in homozygous or compound heterozygous mutation in the DYNC2H1 gene on chromosome 11q22.
Identifier: DOID:0110087
Synonyms: ATD3; polydactyly with neonatal chondrodystrophy, type 1; polydactyly with neonatal chondrodystrophy, type 3; polydactyly with neonatal chondrodystrophy, type I; polydactyly with neonatal chondrodystrophy, type III; Saldino-Noonan syndrome
Parent terms: is a asphyxiating thoracic dystrophy; is a autosomal recessive disease
Evidence codes: IEA electronic annotation

Associated genes (2):
- dync2h1 (dynein cytoplasmic 2 heavy chain 1): implicated via orthology, IEA based on DYNC2H1 (Hsa), Dync2h1 (Mmu)
- ift80 (intraflagellar transport 80 homolog (Chlamydomonas)): implicated via orthology, IEA based on Ift80 (Mmu)
